GO term: glutathione import into mitochondrion
Species: Mus musculus
Database: Gene Ontology annotations
Description: The process in which glutathione is transported from the cytosol into the mitochondrial matrix.
Identifier: GO:0160007
Parent terms: is a glutathione transmembrane transport
Aspect: biological process
Evidence codes: IEA electronic annotation; ISO sequence orthology; ISS sequence or structural similarity

Genes annotated directly (2):
- Afg3l2 (AFG3-like AAA ATPase 2): acts upstream of or within, ISO
- Slc25a39 (solute carrier family 25, member 39): involved in, ISS; IEA; ISO
